# Heimler syndrome 2

Organism: Homo sapiens
Source: Rat Genome Database disease ontology annotations
Evidence codes: IAGP association of genotype and phenotype

A peroxisomal biogenesis disorder that is characterized by sensorineural hearing loss, generalised enamel hypoplasia of the permanent dentition with normal primary dentition, and nail defects and has material basis in compound heterozygous mutation in the PEX6 gene on chromosome 6p21.

Genes annotated directly (1):
- PEX6 (peroxisomal biogenesis factor 6): IAGP from ClinVar; IAGP from OMIM; IAGP from ClinVar PMID:10408779; 7 more

Identifier: DOID:0080624
Synonyms: HMLR2; PBD4C; peroxisomal biogenesis disorder 4C; peroxisome biogenesis disorder 4C
Parent terms: is a autosomal recessive disease; is a peroxisomal biogenesis disorder
